# bis(5'-adenosyl)-triphosphatase activity

Organism: Macaca mulatta
Source: Gene Ontology annotations
Aspect: molecular function
Evidence codes: IBA biological aspect of ancestor; IEA electronic annotation

Catalysis of the reaction: P(1),P(3)-bis(5'-adenosyl) triphosphate + H2O = ADP + AMP + 2 H+.

Genes annotated directly (3):
- ENPP3 (ectonucleotide pyrophosphatase/phosphodiesterase 3): enables, IEA
- ENPP4 (ectonucleotide pyrophosphatase/phosphodiesterase 4): enables, IBA; IEA
- FHIT (fragile histidine triad diadenosine triphosphatase): enables, IEA; IBA

Identifier: GO:0047710
Parent terms: is a pyrophosphatase activity
